Organism: Caenorhabditis elegans
Source: WormEnrichr library GO Biological Process GeneRIF Predicted zscore
Set type: genes predicted for the term from their co-expression with genes already linked to it

Genes (200):
tsn-1 tbcd-1 mars-1 F56C9.10 rde-12 bath-40 mre-11 dock-11 puf-8 efr-3 ubxn-6 mma-1 npp-12 npp-7 rbg-3 puf-3 gla-3 T09F3.2 suco-1 hrde-1 gfat-1 hpo-27 C10G11.6 lin-36 cdc-48.1
rme-2 npp-9 puf-11 ZK858.6 kars-1 wago-4 glp-1 C17H12.2 dpf-5 mrp-4 sec-16A.1 C50E3.5 daz-1 C27D9.1 gtbp-1 hpo-40 pitr-1 F41H10.3 mask-1 perm-1 ufd-3 F25G6.9 nprt-1 sep-1 mrp-7
chs-1 vps-54 rde-1 maco-1 plk-3 ZK688.5 cogc-1 npp-14 skn-1 Y56A3A.16 ptc-1 tars-1 pod-1 acs-19 mogs-1 ppw-1 vbh-1 cept-2 elli-1 wdr-5.3 cul-3 chc-1 gpa-16 larp-1 pipp-4P
vacl-14 Y41D4B.4 bris-1 xnd-1 wrn-1 C14B1.7 ilcr-2 acly-2 egg-1 ikke-1 efa-6 K12D12.5 K11H3.4 clh-5 crml-1 prg-1 vps-35 K11H3.8 Y54G11A.1 mip-2 sec-31 egg-6 hum-1 hsp-6 sumv-1
cyp-31A2 imph-1 Y65A5A.2 F54E12.2 puf-10 B0303.4 rskn-1 obr-4 rabx-5 zyg-9 F31F6.2 ptr-2 scav-2 mex-1 pygl-1 usp28 nhl-2 ced-3 T19B4.5 ima-2 clk-2 msh-6 sqv-5 cyld-1 acs-4
let-711 cpb-1 Y59A8B.21 T23B12.6 gldi-2 sqv-1 sel-5 slfl-5 hpo-11 cye-1 puf-5 tcc-1 lin-41 gei-17 par-4 T23H2.3 R10H10.7 nte-1 egg-2 slmp-1 Y57A10A.31 acl-8 ppm-1.A rpn-2 R07B7.2
T21B10.3 lotr-1 lat-1 csr-1 farl-11 tat-3 wee-1.3 par-3 F26G1.1 cey-2 cgh-1 C01F1.6 mtm-10 M106.2 vha-7 ptpn-22 F31F6.1 tat-5 wago-1 dgk-4 gfat-2 hsp-1 dab-1 cpb-3 eif-2A
rpn-1 psme-4 dagl-2 T04A8.7 larp-5 cbd-1 usp-4 acs-13 ints-1 inpp-4B ubxn-3 gld-4 Y39A1A.22 cpg-1 uba-1 R06F6.8 T24D1.3 F44E7.4 drp-1 fkb-6 F45F2.10 D1044.6 pup-2 C06A1.4 marc-6

Set: translational elongation (GO:0006414)
